# PMC6352191 F7

Organism: Homo sapiens
Source: Enrichr library PFOCR Pathways 2023
Set type: genes read from a pathway figure of a published paper
Resource: https://pfocr.wikipathways.org/

Genes (10):
- BTK (Bruton tyrosine kinase)
- CP (ceruloplasmin)
- IFNA13 (interferon alpha 13)
- ISG15 (ISG15 ubiquitin like modifier)
- MX1 (MX dynamin like GTPase 1)
- MX2 (MX dynamin like GTPase 2)
- OAS2 (2'-5'-oligoadenylate synthetase 2)
- OAS3 (2'-5'-oligoadenylate synthetase 3)
- PRL (prolactin)
- TLR9 (toll like receptor 9)

Study: PMC6352191
